Transcription factor: ZIM2 (zinc finger imprinted 2)
Species: Homo sapiens
Database: ChEA3 tissue library, brain
Content: genes co-expressed with the factor in samples of this tissue

Co-expressed genes (300):
RDH16, RASAL2, ANKRD20A19P, CPLANE1, ZNF154, ASTN2, GADL1, RPAP2, OR4D1, ZNF471, LINC02898, PFN3, LDHAL6CP, AL023806.1, CFAP69, NENFP1, BCLAF3, TIGD1, HTN1, TMEM212, WDPCP, ZC3H11D, REXO1L1P, SHPRH, AC006026.12,
FRK, ABCC9, PUS7L, SRSF3, PARP15, SLC25A15P4, MMS22L, PPP1R12A, FAM241A, PEG3, MIPOL1, RP11-749H20.3, CYSLTR2, EFCAB6, CYSLTR1, GSTO2, AKR1B15, TMEM182, OPHN1, MORC4, ARHGAP15, KCNE4, SHISA9, CLN5, CHD9,
TRIM50, ZDHHC20P1, CTTNBP2, DNAH6, PHIP, RP1-76C18.1, ZNF670-ZNF695, KYNU, SHC4, NBPF14, GHSR, ERVW-1, FSIP2, CAPS2, FIGNL1, NR2E1, AC008072.1, RP11-632C17__A.1, ATP9B, INSL6, GALR1, PDS5B, APOL4, RP11-484L7.2, TMEM45A,
CEP192, AP002962.1, RP11-453N18.1, TPH2, CTD-2554C21.2, ZBTB44, SULT1B1, TEX35, EPPIN, C3orf49, SPATA6L, POTEC, RP11-113K21.1, TECRL, FNIP1, ORC4, ODF2L, ANKRD10, SCART1, RANBP17, BLOC1S6, CCDC122, SOD2, PPP6C, SYNE2,
RP11-153M7.3, CCDC30, ANKRD36C, ABHD17AP9, KPNA5, ANKRD36BP2, BIN2P2, KLRD1, XAF1, CCDC125, TBC1D15, FCRL5, SAA3P, INTS6, SLFN12L, FAM228B, ZSCAN30, SGO1P1, CA5B, SLC22A25, CFLAR, ZNF662, CREB5, RPL12P48, FEZF2,
IGFL4, C4BPB, SFT2D2, ATP10B, THUMPD1, WFDC11, TMEM236, RP11-455G16.1, RP11-69I13.1, EYS, CNOT9, FOXG1, SOX9, TBC1D8B, PRKY, KANSL1L, ZNF292, NEDD4, DGKH, TOGARAM2, HTN3, RASEF, JMJD1C, TAF1A, ACSM2A,
PCMTD1, PINLYP, INTU, MYORG, DELEC1, KIAA0586, ATRX, POTEG, ZNF37A, ACSM2B, RP11-526A4.1, ZNF417, NBPF10, FBXO15, RP11-307A17.2, CTCFL, ASB3, DMXL1, WDR17, AL365202.1, RP11-572P18.1, PRKD1, B4GALNT2, ACOT11, GTSF1,
RGPD5, ZNF638, PATE4, SPTLC3, CYB5R4, GTF2IP7, ZNF300, NXNL2, POC1B, POLR2J3, TRAPPC3L, LRRC37A14P, EFCAB3, ZNF675, SLC5A1, SNRPGP10, FTO, DYNAP, AGO3, TPTEP1, HTRA4, BLZF1, KMT2C, KLF12, LRIT2,
NTRK3, FANCI, RP11-568K15.1, KIR3DX1, RP11-693N9.2, ADGRB3, ZNF148, IL1RAPL1, MYOM3, ZNF224, KIF6, MYLK3, RNF217, FAM171B, DPY19L2P1, DDAH1, TCAF2, RBM28, ZNF451, ABCA6, RP11-611O2.3, SLC14A2, CDC42BPA, TAC4, NOPCHAP1,
NBEAL1, NDUFA5P2, TCF4, REV3L, AEBP2, SMG1P1, NAV3, ARMH4, SOX6, B3GALNT2, CCND2, OLA1P3, OR8S1, CTC-250P20.2, CCDC171, CNTNAP3B, CFAP54, N4BP2L2, MTPAP, CENPC, ADAM32, PIAS2, PPP6R3, ZNF221, VPS13A,
FANCM, IQCF3, IYD, NIBAN3, NOX5, ALPK1, SREK1, BMS1P1, OPRM1, CTD-2045M21.1, BAZ2B, FAM117B, ABCA9, FER, C9orf72, DPYSL2, RP11-539G18.1, ZNF736P7Y, GLYATL1, MBD5, LRRC7, ZNF586, TBC1D8, CRACR2A, DPH6,
RABGAP1L, LINC00680, MYPN, ANKRD36, POGZ, SNX27, PHC3, CCDC148, MDM4, ZNF626, ZBTB48, RP11-124L9.2, ANKLE1, CHP2, RP11-1070B7.3, SRSF6, ARGFXP2, MGAT4C, KPLCE, ANKRD20A5P, UBN2, FMO5, ADH4, RPS6KA5, RP1-164F3.8
